# PIP(22:4(10Z,13Z,16Z,19Z)/16:0)

Organism: Homo sapiens
Source: Harmonizome dataset HMDB Metabolites of Enzymes
Set type: metabolite
Association: protein-metabolite associations by manual literature curation
Measurement: association by literature curation

Genes (80):
ACAP1, ASAP1, ATP10A, ATP10B, ATP10D, ATP11A, ATP11B, ATP11C, ATP8A1, ATP8A2, ATP8B1, ATP8B2, ATP8B3, ATP8B4, ATP9A, CAVIN2, INPP5D, INPPL1, PIGA, PIGB, PIGC, PIGF, PIGG, PIGH, PIGL,
PIGM, PIGN, PIGO, PIGQ, PIGS, PIGT, PIGU, PIGV, PIGW, PIGX, PIGY, PIGZ, PIK3C3, PIK3CA, PIK3CB, PIK3CD, PIK3CG, PIP4P1, PIP4P2, PISD, PITPNA, PITPNB, PITPNC1, PITPNM1, PITPNM2,
PITPNM3, PLA1A, PLCB1, PLCB2, PLCB3, PLCB4, PLCD1, PLCD3, PLCD4, PLCE1, PLCG1, PLCG2, PLCH1, PLCH2, PLCXD1, PLCXD2, PLCXD3, PLCZ1, PLEKHA8, PLSCR1, PLSCR2, PLSCR3, PLSCR4, PLSCR5, PLTP,
PREX1, PTDSS1, PTDSS2, PTEN, TPTE2

Link: http://www.hmdb.ca/metabolites/HMDB10027
